Organism: Homo sapiens
Source: GenCC gene-disease validity submissions

Genes (1):
- ABCB6 (ATP binding cassette subfamily B member 6 (LAN blood group)): moderate (autosomal dominant, ClinGen) PMID:23519333 PMID:24224009; limited (autosomal dominant, Labcorp Genetics (formerly Invitae)) PMID:23519333 PMID:24224009; strong (autosomal dominant, G2P) PMID:23519333 PMID:24224009; moderate (autosomal dominant, PanelApp Australia) PMID:23519333 PMID:24224009

Disease: dyschromatosis universalis hereditaria 3
Identifier: MONDO:0014169
